Organism: Homo sapiens
Source: Enrichr library DepMap CRISPR GeneDependency CellLines 2023
Set type: genes whose CRISPR knockout reduces the fitness of a cancer cell line
Resource: https://depmap.org/

Genes (240):
ABHD17A, ADAT2, ADAT3, ADNP, ALG12, ALG8, ANKRD11, AQP7, ARHGEF5, ASCC3, ATP5MC2, B3GAT3, BAP1, BARD1, BAZ1B, BCAP31, BIRC6, BMPR1A, BRAT1, BRD2, C1D, C3orf38, CA5A, CACNB1, CACNB3,
CAMLG, CAND1, CAPNS1, CCDC12, CDK6, CEACAM6, CENPP, CHTF18, CHTF8, CIP2A, CKS2, CLK2, CNOT2, CNOT7, COASY, COG2, COG4, COIL, CPAMD8, CPD, CREBBP, CSH2, CTAGE9, CTBP2, CTDNEP1,
CTXN1, CYB5B, CYS1, DCAF4, DCAF6, DDX19A, DDX31, DICER1, DLX3, DNAH5, DNAJA1, DNAJB6, DPH1, DPM2, DPM3, DPY19L2, DROSHA, DSCC1, DUXA, EIF4H, EMC1, EMC10, EMC2, EMC8, ENO1,
EP300, EXT1, FBLIM1, FERMT2, FOXF1, FOXK1, FOXO3, GET1, GGA3, GGTLC1, GLRX3, GOLGA8R, H2AC7, HAPSTR1, HEATR3, HECTD1, HELZ2, HEXIM1, HNRNPA2B1, HNRNPR, HSBP1, HSF1, IGF2BP2, ILK, INTS14,
INTS15, ITGAV, ITGB5, JMJD6, KATNB1, KDM8, KLF7, KMT2B, KNTC1, KRTAP10-11, KRTAP10-9, LAGE3, LGALS7B, LMTK1, LOXL3, LSM12, MAP1LC3B, MAP3K11, MCMBP, MDM2, MDM4, MED7, MFSD1, MIB2, MIX23,
MKRN1, MMP17, MOGS, MON2, MRE11, MT2A, MXRA7, MYG1, NACA2, NCKAP1, NCOA4, NPEPPS, NR2C2AP, NSMCE4A, NUDT16L1, NUP58, NUTM2A, OGFOD1, OR10A4, OR10H1, OR2L5, OR4K1, OR7G1, PDCD5, PDCD6IP,
PDZK1IP1, PEF1, PIGH, PNKP, POLQ, POT1, PPM1D, PPM1G, PPP1CC, PPP2R2A, PRB2, PRDX1, PRDX2, PRPF39, PSMD9, PTK2, PTOV1, RANBP1, RBM12B, RBSN, RCC1L, RMI2, RPE65, RPP25L, RPRD1B,
RRP36, RTRAF, SAP130, SDHAF1, SEC62, SETD5, SETDB1, SGCA, SLC16A5, SLC25A24, SLC3A2, SMARCA4, SOS1, SPNS1, SPTSSA, SRD5A3, SSBP3, STAG1, STARD7, STRIP1, TAF1D, TBC1D28, TEDC1, TEN1, TFAP4,
TIAL1, TKT, TLN1, TMSB10, TNNT2, TPRKB, TRAF7, TRMT6, TRMT61A, TUBB3, TUBD1, TUBE1, TXNRD1, UBA5, UBA6, UBAP2L, UBE2S, UBE3D, UFL1, UFM1, USP1, USP30, VCL, VCPIP1, VEZT,
VPS45, VTI1B, WAC, WDR48, WDR86, XRCC1, XRCC2, YEATS2, ZBTB12, ZC3H3, ZFP36L1, ZNF217, ZNF593, ZNF91, ZRANB2

Gene set: H4
